GO term: sodium-independent icosanoid transport
Species: Mus musculus
Database: Gene Ontology annotations
Description: The directed, sodium-independent, movement of icosanoids into, out of or within a cell, or between cells, by means of some agent such as a transporter or pore. Icosanoids are unsaturated C20 fatty acids and skeletally related compounds.
Identifier: GO:0071718
Synonyms: sodium-independent eicosanoid transport
Parent terms: is a icosanoid transport
Child terms with annotated genes: sodium-independent prostaglandin transport (1)
Aspect: biological process
Evidence codes: ISO sequence orthology

Genes annotated directly (1):
- Slco2b1 (solute carrier organic anion transporter family, member 2b1): involved in, ISO

Further genes annotated to more specific terms (1):
- Slc22a22 (solute carrier family 22 (organic cation transporter), member 22)
